Organism: Homo sapiens
Source: Harmonizome dataset Sanger Dependency Map Cancer Cell Line Proteomics
Set type: cell line
Association: gene-cell line associations by differential expression of genes across cell lines
Measurement: protein expression by mass spectrometry

Higher abundance (100):
- CD276 (CD276 molecule)
- MTFP1 (mitochondrial fission process 1)
- DHX33 (DEAH-box helicase 33)
- PPP1R10 (protein phosphatase 1 regulatory subunit 10)
- CDH26 (cadherin 26)
- DOCK7 (dedicator of cytokinesis 7)
- JMJD6 (jumonji domain containing 6, arginine demethylase and lysine hydroxylase)
- PPL (periplakin)
- ALK (ALK receptor tyrosine kinase)
- TIMMDC1 (translocase of inner mitochondrial membrane domain containing 1)
- TMEM33 (transmembrane protein 33)
- BPIFB2 (BPI fold containing family B member 2)
- NFXL1 (nuclear transcription factor, X-box binding like 1)
- VWA5B2 (von Willebrand factor A domain containing 5B2)
- SNX4 (sorting nexin 4)
- ARRB2 (arrestin beta 2)
- CNP (2',3'-cyclic nucleotide 3' phosphodiesterase)
- SEC63 (SEC63 protein translocation regulator)
- UPF2 (UPF2 regulator of nonsense mediated mRNA decay)
- CTSZ (cathepsin Z)
- CYFIP1 (cytoplasmic FMR1 interacting protein 1)
- PLSCR1 (phospholipid scramblase 1)
- RAB32 (RAB32, member RAS oncogene family)
- TRIP12 (thyroid hormone receptor interactor 12)
- CLCN3 (Cl-/H+ antiporter 3)
- FASTKD2 (FASTK mitochondrial RNA regulator 2)
- KRT10 (keratin 10)
- KRT9 (keratin 9)
- ITSN2 (intersectin 2)
- PRKAR1A (protein kinase cAMP-dependent type I regulatory subunit alpha)
- GCLC (glutamate-cysteine ligase catalytic subunit)
- MTF2 (metal response element binding transcription factor 2)
- CHMP6 (charged multivesicular body protein 6)
- MON2 (MON2 regulator of endosome-to-Golgi trafficking)
- CAMSAP2 (calmodulin regulated spectrin associated protein family member 2)
- TUBGCP4 (tubulin gamma complex component 4)
- CDK2 (cyclin dependent kinase 2)
- ATP6V1B2 (ATPase H+ transporting V1 subunit B2)
- AK9 (adenylate kinase 9)
- TAF10 (TATA-box binding protein associated factor 10)
- IGF2R (insulin like growth factor 2 receptor)
- RPS6KB1 (ribosomal protein S6 kinase B1)
- RPRD2 (regulation of nuclear pre-mRNA domain containing 2)
- CEP131 (centrosomal protein 131)
- NGFR (nerve growth factor receptor)
- ASAH1 (N-acylsphingosine amidohydrolase 1)
- CEP170 (centrosomal protein 170)
- BAP1 (BRCA1 associated deubiquitinase 1)
- WBP2 (WW domain binding protein 2)
- VKORC1 (vitamin K epoxide reductase complex subunit 1)
- BACC1 (BPTF associated chromatin complex component 1)
- SLC35B2 (solute carrier family 35 member B2)
- GOLGA4 (golgin A4)
- SH3PXD2B (SH3 and PX domains 2B)
- PTPN23 (protein tyrosine phosphatase non-receptor type 23)
- MTOR (mechanistic target of rapamycin kinase)
- TSEN34 (tRNA splicing endonuclease subunit 34)
- CRNKL1 (crooked neck pre-mRNA splicing factor 1)
- PLIN2 (perilipin 2)
- ANKFY1 (ankyrin repeat and FYVE domain containing 1)
- VAT1 (vesicle amine transport 1)
- STXBP1 (syntaxin binding protein 1)
- FHOD1 (formin homology 2 domain containing 1)
- PLEKHA5 (pleckstrin homology domain containing A5)
- MED20 (mediator complex subunit 20)
- SEC61A1 (SEC61 translocon subunit alpha 1)
- RPP38 (ribonuclease P/MRP subunit p38)
- PRPSAP1 (phosphoribosyl pyrophosphate synthetase associated protein 1)
- VMA12 (vacuolar ATPase assembly factor VMA12)
- INTS1 (integrator complex subunit 1)
- SETX (senataxin)
- OCRL (OCRL inositol polyphosphate-5-phosphatase)
- TRAPPC5 (trafficking protein particle complex subunit 5)
- OXR1 (oxidation resistance 1)
- KPNA7 (karyopherin subunit alpha 7)
- BLOC1S5 (biogenesis of lysosomal organelles complex 1 subunit 5)
- TOM1 (target of myb1 membrane trafficking protein)
- SCAF1 (SR-related CTD associated factor 1)
- CDK9 (cyclin dependent kinase 9)
- PITPNM1 (phosphatidylinositol transfer protein membrane associated 1)
- TMEM184C (transmembrane protein 184C)
- MAPK15 (mitogen-activated protein kinase 15)
- KRT77 (keratin 77)
- RAB27A (RAB27A, member RAS oncogene family)
- PPFIA1 (PPFI scaffold protein A1)
- PRKRIP1 (PRKR interacting protein 1)
- CWC22 (CWC22 spliceosome associated protein)
- PWP1 (PWP1 homolog, endonuclein)
- INPPL1 (inositol polyphosphate phosphatase like 1)
- MOCS2 (molybdenum cofactor synthesis 2)
- TOLLIP (toll interacting protein)
- ADAM15 (ADAM metallopeptidase domain 15)
- USP36 (ubiquitin specific peptidase 36)
- QRSL1 (glutaminyl-tRNA amidotransferase subunit QRSL1)
- MMP2 (matrix metallopeptidase 2)
- GEMIN4 (gem nuclear organelle associated protein 4)
- YTHDC1 (YTH N6-methyladenosine RNA binding protein C1)
- GLE1 (GLE1 RNA export mediator)
- ZFYVE16 (zinc finger FYVE-type containing 16)
- SLC30A7 (solute carrier family 30 member 7)

Lower abundance (93):
- COX4I1 (cytochrome c oxidase subunit 4I1)
- ERC1 (ELKS/RAB6-interacting/CAST family member 1)
- RCOR1 (REST corepressor 1)
- DDX60 (DExD/H-box helicase 60)
- CISD3 (CDGSH iron sulfur domain 3)
- CTU2 (cytosolic thiouridylase subunit 2)
- CASK (calcium/calmodulin dependent serine protein kinase)
- CCDC90B (coiled-coil domain containing 90B)
- DNAJC21 (DnaJ heat shock protein family (Hsp40) member C21)
- HNRNPAB (heterogeneous nuclear ribonucleoprotein A/B)
- ERCC1 (ERCC excision repair 1, endonuclease non-catalytic subunit)
- SPOUT1 (SPOUT domain containing methyltransferase 1)
- BAG2 (BAG cochaperone 2)
- NOSIP (nitric oxide synthase interacting protein)
- ACAD9 (acyl-CoA dehydrogenase family member 9)
- SNRPE (small nuclear ribonucleoprotein polypeptide E)
- SETD1A (SET domain containing 1A, histone lysine methyltransferase)
- PDHB (pyruvate dehydrogenase E1 subunit beta)
- QSER1 (glutamine and serine rich 1)
- BPIFA1 (BPI fold containing family A member 1)
- TMA16 (translation machinery associated 16 homolog)
- QRICH1 (glutamine rich 1)
- CHERP (calcium homeostasis endoplasmic reticulum protein)
- TRAFD1 (TRAF-type zinc finger domain containing 1)
- DLAT (dihydrolipoamide S-acetyltransferase)
- NUMB (NUMB endocytic adaptor protein)
- GABARAPL2 (GABA type A receptor associated protein like 2)
- TJAP1 (tight junction associated protein 1)
- CGNL1 (cingulin like 1)
- PCF11 (PCF11 cleavage and polyadenylation factor subunit)
- LSM6 (LSM6 homolog, U6 small nuclear RNA and mRNA degradation associated)
- MDH2 (malate dehydrogenase 2)
- GNAS (GNAS complex locus)
- GPC1 (glypican 1)
- HNRNPK (heterogeneous nuclear ribonucleoprotein K)
- PLXDC2 (plexin domain containing 2)
- IFT27 (intraflagellar transport 27)
- BABAM1 (BRISC and BRCA1 A complex member 1)
- HDHD2 (haloacid dehalogenase like hydrolase domain containing 2)
- MRPL12 (mitochondrial ribosomal protein L12)
- GPRC5A (G protein-coupled receptor class C group 5 member A)
- STK26 (serine/threonine kinase 26)
- BRD7 (bromodomain containing 7)
- MRPL24 (mitochondrial ribosomal protein L24)
- COX7C (cytochrome c oxidase subunit 7C)
- TYMP (thymidine phosphorylase)
- SMU1 (SMU1 DNA replication regulator and spliceosomal factor)
- HNRNPR (heterogeneous nuclear ribonucleoprotein R)
- CNTN5 (contactin 5)
- HNRNPH3 (heterogeneous nuclear ribonucleoprotein H3)
- IK (IK cytokine)
- DDX17 (DEAD-box helicase 17)
- MIR513A1 (microRNA 513a-1)
- WDR37 (WD repeat domain 37)
- HNRNPA2B1 (heterogeneous nuclear ribonucleoprotein A2/B1)
- EPHB2 (EPH receptor B2)
- MAP3K3 (mitogen-activated protein kinase kinase kinase 3)
- COX6A1 (cytochrome c oxidase subunit 6A1)
- WARS2 (tryptophanyl tRNA synthetase 2, mitochondrial)
- COL12A1 (collagen type XII alpha 1 chain)
- FSAF1 (40S small subunit processome assembly factor 1)
- FNBP4 (formin binding protein 4)
- MAP7 (microtubule associated protein 7)
- PTBP2 (polypyrimidine tract binding protein 2)
- ACOT1 (acyl-CoA thioesterase 1)
- INPP5F (inositol polyphosphate-5-phosphatase F)
- GULP1 (GULP PTB domain containing engulfment adaptor 1)
- ATAT1 (alpha tubulin acetyltransferase 1)
- PLXNB2 (plexin B2)
- PYCR1 (pyrroline-5-carboxylate reductase 1)
- PTBP1 (polypyrimidine tract binding protein 1)
- DCXR (dicarbonyl and L-xylulose reductase)
- PRPF40A (pre-mRNA processing factor 40A)
- MESTP1 (mesoderm specific transcript pseudogene 1)
- RBM10 (RNA binding motif protein 10)
- NECAB2 (N-terminal EF-hand calcium binding protein 2)
- FTH1 (ferritin heavy chain 1)
- ASB9 (ankyrin repeat and SOCS box containing 9)
- TRMT2B (tRNA methyltransferase 2B)
- KRT14 (keratin 14)
- DIABLO (diablo IAP-binding mitochondrial protein)
- PPP4R2 (protein phosphatase 4 regulatory subunit 2)
- CACUL1 (CDK2 associated cullin domain 1)
- SDR39U1 (short chain dehydrogenase/reductase family 39U member 1)
- MTPAP (mitochondrial poly(A) polymerase)
- DENND4C (DENN domain containing 4C)
- MORC2 (MORC family CW-type zinc finger 2)
- ANKRD44 (ankyrin repeat domain 44)
- ASB7 (ankyrin repeat and SOCS box containing 7)
- FBL (fibrillarin rRNA 2'-O-methyltransferase)
- ABCC4 (ATP binding cassette subfamily C member 4 (PEL blood group))
- INTS4 (integrator complex subunit 4)
- APOOL (apolipoprotein O like)

Gene list: Mewo
Link: https://cellmodelpassports.sanger.ac.uk/passports/SIDM00545
